Jarid2 (jumonji and AT-rich interaction domain containing 2) (part 1 of 4)
Mus musculus, TFLink, small- and large-scale evidence

Targets (11194):
1110004F10Rik, 1500011B03Rik, 1600014C23Rik, 1700001O22Rik, 1700020L13Rik, 1700020N01Rik, 1700029H14Rik, 1700056E22Rik, 1700064H15Rik, 1700069L16Rik, 1700109H08Rik, 1700113H08Rik, 1700128F08Rik, 1810010H24Rik, 1810024B03Rik, 1810049J17Rik, 1810062G17Rik, 2210016L21Rik, 2210418O10Rik, 2310022A10Rik, 2310057M21Rik, 2410002F23Rik, 2700049A03Rik, 2810021J22Rik, 3110070M22Rik,
3110082J24Rik, 4833439L19Rik, 4921504E06Rik, 4930404H24Rik, 4930408O17Rik, 4930444P10Rik, 4930447C04Rik, 4930503L19Rik, 4930507D05Rik, 4930519G04Rik, 4930519P11Rik, 4930523C07Rik, 4930524J08Rik, 4930535I16Rik, 4930558K02Rik, 4931422A03Rik, 4933406P04Rik, 4933424G06Rik, 4933427D14Rik, 4933428G20Rik, 4933430I17Rik, 5730507C01Rik, 5730522E02Rik, 5730596B20Rik, 6330409D20Rik,
6430548M08Rik, 6430550D23Rik, 6820408C15Rik, 8030441M13Rik, 8030474K03Rik, 9030612E09Rik, 9130008F23Rik, 9130213A22Rik, 9130230L23Rik, 9430015G10Rik, 9430097D07Rik, 9530068E07Rik, A130057D12Rik, A230052G05Rik, A2m, A330017A19Rik, A430033K04Rik, A530084C06Rik, A730049H05Rik, A730061H03Rik, A730071L15Rik, A830005F24Rik, A830031A19Rik, A930002H24Rik, A930004D18Rik,
A930033H14Rik, AA474408, Aaas, Aacs, Aadat, Aagab, Aamdc, Aamp, Aar2, Aard, Aars1, Aars2, Aarsd1, Aasdh, Aasdhppt, Aass, Aatf, Aatk, Abat, Abca1, Abca14, Abca15, Abca17, Abca2, Abca3,
Abca4, Abca5, Abcb10, Abcb1b, Abcb4, Abcb6, Abcb9, Abcc1, Abcc10, Abcc3, Abcc4, Abcc5, Abcc6, Abcc8, Abcc9, Abcd3, Abcd4, Abce1, Abcf3, Abcg2, Abcg4, Abcg8, Abhd10, Abhd12, Abhd13,
Abhd14a, Abhd14b, Abhd15, Abhd18, Abhd3, Abhd4, Abhd5, Abhd6, Abi2, Abi3, Abitram, Abl1, Abl2, Ablim1, Ablim2, Ablim3, Abr, Abraxas1, Abraxas2, Abt1, Abtb1, Abtb2, Abtb3, Acaa1a, Acaca,
Acacb, Acad10, Acad11, Acad12, Acad8, Acad9, Acadl, Acads, Acadsb, Acan, Acap3, Acat1, Acat2, Acbd3, Acbd4, Acbd5, Acbd6, Accs, Accsl, Acd, Ace, Ace3, Acer2, Ache, Acin1,
Ackr3, Acly, Aco2, Acot1, Acot11, Acot12, Acot13, Acot4, Acot5, Acot6, Acot7, Acox3, Acp1, Acp2, Acp3, Acp5, Acp6, Acp7, Acsf2, Acsf3, Acsl3, Acsl6, Acss1, Acss2, Acss3,
Actb, Actg1, Actl6a, Actl6b, Actn1, Actn2, Actr10, Actr1a, Actr1b, Actr3, Actr3b, Actr5, Actr6, Actr8, Actrt3, Acvr1, Acvr1b, Acvr1c, Acvr2a, Acvrl1, Adad1, Adad2, Adam11, Adam12, Adam15,
Adam17, Adam18, Adam19, Adam22, Adam32, Adam33, Adam9, Adamts1, Adamts10, Adamts14, Adamts15, Adamts16, Adamts17, Adamts18, Adamts19, Adamts2, Adamts20, Adamts3, Adamts5, Adamts6, Adamts7, Adamts8, Adamts9, Adamtsl1, Adamtsl3,
Adamtsl4, Adamtsl5, Adap1, Adarb1, Adarb2, Adat1, Adat3, Adck1, Adck5, Adcy1, Adcy2, Adcy3, Adcy5, Adcy6, Adcy7, Adcy8, Adcy9, Adcyap1, Adcyap1r1, Add1, Add3, Adgra1, Adgra2, Adgra3, Adgrb1,
Adgrb2, Adgrb3, Adgre5, Adgrg1, Adgrg2, Adgrg5, Adgrg6, Adgrl1, Adgrl2, Adgrl3, Adgrl4, Adgrv1, Adh5, Adhfe1, Adipor1, Adipor2, Adk, Adm, Adm2, Adnp, Adnp2, Ado, Adora1, Adora2b, Adpgk,
Adprh, Adprhl1, Adprm, Adprs, Adra1a, Adra1b, Adra1d, Adra2b, Adra2c, Adrb1, Adrm1, Adsl, Adss1, Adtrp, Aebp1, Aebp2, Aen, Afap1, Afap1l1, Afap1l2, Afdn, Aff1, Aff2, Afg1l, Afg3l1,
Afmid, Afp, Aftph, Aga, Agap1, Agap2, Agap3, Agbl2, Agbl3, Agbl4, Agbl5, Agfg1, Agfg2, Aggf1, Agk, Agl, Ago1, Ago2, Ago4, Agpat2, Agpat3, Agpat4, Agpat5, Agps, Agrn,
Agrp, Agtpbp1, Agtr1b, Ahctf1, Ahcyl1, Ahcyl2, Ahdc1, Ahi1, Ahnak, Ahnak2, Ahrr, Ahsa1, Ahsa2, AI854703, Aida, Aif1l, Aifm3, Aig1, Aimp1, Aimp2, Aire, Airim, Ajap1, Ajm1, Ak1,
AK157302, Ak2, Ak4, Ak5, Ak6, Ak8, Ak9, Akain1, Akap10, Akap11, Akap13, Akap5, Akap7, Akap8, Akap8l, Akap9, Akip1, Akirin1, Akirin2, Akr1a1, Akr1b1, Akr7a5, Akt1, Akt1s1, Akt2,
Akt3, Alad, Alas1, Alcam, Aldh16a1, Aldh18a1, Aldh1a2, Aldh1a3, Aldh1b1, Aldh1l2, Aldh2, Aldh3a2, Aldh4a1, Aldh6a1, Aldh7a1, Aldh9a1, Aldoa, Alg11, Alg12, Alg2, Alg3, Alg5, Alg6, Alg8, Alg9,
Alk, Alkal1, Alkal2, Alkbh1, Alkbh2, Alkbh3, Alkbh4, Alkbh5, Alkbh7, Alms1, Alox12b, Alox12e, Alox15, Alox5, Alox8, Aloxe3, Alpk1, Alpk3, Alpl, Als2, Als2cl, Alx1, Alx3, Alx4, Alyref,
Alyref2, Amacr, Ambra1, Amd1, Amdhd1, Amdhd2, Amer2, Amer3, Amfr, Amigo1, Amigo2, Ammecr1l, Amn, Amot, Amotl1, Amotl2, Amph, Amt, Amz1, Amz2, Anapc1, Anapc10, Anapc11, Anapc13, Anapc15,
Anapc16, Anapc2, Anapc4, Anapc5, Anapc7, Ang, Angel2, Angptl2, Ank, Ank1, Ank2, Ankdd1b, Ankef1, Ankfy1, Ankhd1, Ankib1, Ankle1, Ankle2, Ankmy2, Ankra2, Ankrd10, Ankrd13b, Ankrd13c, Ankrd13d, Ankrd16,
Ankrd17, Ankrd2, Ankrd24, Ankrd26, Ankrd28, Ankrd29, Ankrd33, Ankrd33b, Ankrd34b, Ankrd35, Ankrd37, Ankrd39, Ankrd40, Ankrd42, Ankrd44, Ankrd45, Ankrd46, Ankrd52, Ankrd54, Ankrd6, Ankrd60, Ankrd63, Ankrd9, Anks1b, Anks6,
Ankub1, Anln, Ano1, Ano10, Ano2, Ano4, Ano5, Ano7, Anp32a, Anp32b, Anp32e, Anpep, Antkmt, Antxr2, Anxa2, Anxa2r2, Anxa3, Anxa4, Anxa5, Anxa6, Anxa8, Aox3, Ap1ar, Ap1g1, Ap1m1,
Ap1m2, Ap1s1, Ap1s2, Ap1s3, Ap2a1, Ap2a2, Ap2b1, Ap2m1, Ap2s1, Ap3b1, Ap3b2, Ap3m1, Ap3s1, Ap3s2, Ap4e1, Ap4m1, Ap5b1, Ap5m1, Ap5s1, Ap5z1, Apaf1, Apba1, Apba2, Apba3, Apbb1,
Apbb1ip, Apbb2, Apbb3, Apc, Apc2, Apcdd1, Apeh, Apex1, Aph1b, Aph1c, Api5, Apln, Apob, Apod, Apoh, Apoo, App, Appl1, Appl2, Aqp1, Aqp2, Aqp3, Aqp5, Aqp6, Aqp9,
Aqr, Ar, Arap1, Arap2, Arb2a, Arc, Arcn1, Areg, Arel1, Arf1, Arf2, Arf4, Arf6, Arfgap1, Arfgap2, Arfgap3, Arfgef1, Arfgef3, Arfrp1, Arg2, Arhgap10, Arhgap11a, Arhgap17, Arhgap18, Arhgap20,
Arhgap21, Arhgap22, Arhgap24, Arhgap26, Arhgap27, Arhgap28, Arhgap29, Arhgap31, Arhgap32, Arhgap33, Arhgap35, Arhgap36, Arhgap39, Arhgap4, Arhgap42, Arhgap44, Arhgap6, Arhgap8, Arhgdia, Arhgdig, Arhgef1, Arhgef10, Arhgef10l, Arhgef11, Arhgef12,
Arhgef15, Arhgef16, Arhgef18, Arhgef19, Arhgef2, Arhgef25, Arhgef26, Arhgef28, Arhgef37, Arhgef39, Arhgef4, Arhgef40, Arhgef5, Arhgef6, Arhgef7, Arhgef9, Arid1a, Arid1b, Arid3a, Arid3b, Arid3c, Arid4b, Arid5a, Arih1, Arih2,
Ark2c, Ark2n, Arl1, Arl10, Arl14ep, Arl15, Arl16, Arl2, Arl2bp, Arl3, Arl4a, Arl4c, Arl4d, Arl5a, Arl5b, Arl6ip1, Arl6ip4, Arl6ip6, Arl8a, Arl8b, Armc1, Armc10, Armc2, Armc5, Armc6,
Armc7, Armc8, Armc9, Armcx3, Armcx4, Armh1, Armh3, Arnt, Arnt2, Arpc2, Arpc3, Arpc4, Arpc5, Arpp19, Arpp21, Arrb1, Arrdc1, Arrdc3, Arrdc4, Arsa, Arsb, Arsg, Arsi, Arsk, Art3,
Art4, Art5, Artn, Arv1, Arvcf, Arx, As3mt, Asap1, Asap2, Asb1, Asb13, Asb15, Asb3, Asb6, Asb7, Asb8, Ascc1, Ascc2, Ascl1, Ascl2, Ascl4, Ascl5, Asf1a, Asf1b, Ash1l,
Ash2l, Asic1, Asic2, Asic3, Asic4, Asl, Asns, Asnsd1, Aspa, Aspg, Asph, Asphd2, Aspscr1, Asrgl1, Ass1, Aste1, Astn1, Astn2, Asxl1, Asxl2, Asxl3, Asz1, Atad1, Atad2, Atad2b,
Atad3a, Atad5, Atcay, Ate1, Atf1, Atf2, Atf3, Atf5, Atf6, Atf7, Atf7ip, Atf7ip2, Atg10, Atg101, Atg12, Atg14, Atg16l1, Atg16l2, Atg2a, Atg4b, Atg4c, Atg7, Atg9a, Atg9b, Atic,
Atl2, Atl3, Atm, Atmin, Atn1, Atoh1, Atoh7, Atoh8, Atosa, Atosb, Atox1, Atp10a, Atp10d, Atp11a, Atp11c, Atp12a, Atp13a2, Atp13a3, Atp1a1, Atp1a3, Atp1b1, Atp1b2, Atp2a2, Atp2a3, Atp2b1,
Atp2b2, Atp2b3, Atp2b4, Atp2c1, Atp2c2, Atp4a, Atp5f1a, Atp5f1b, Atp5f1c, Atp5f1d, Atp5f1e, Atp5if1, Atp5mc1, Atp5mc2, Atp5mc3, Atp5me, Atp5mf, Atp5mj, Atp5mk, Atp5pb, Atp5pd, Atp5po, Atp6v0a1, Atp6v0b, Atp6v0c,
Atp6v0d1, Atp6v0e, Atp6v0e2, Atp6v1a, Atp6v1b2, Atp6v1c1, Atp6v1c2, Atp6v1h, Atp7a, Atp7b, Atp8a1, Atp8a2, Atp8b1, Atp8b2, Atp8b3, Atp8b5, Atp9a, Atp9b, Atpaf1, Atpaf2, Atpsckmt, Atr, Atraid, Atrip, Atrn,
Atrx, Atxn1, Atxn1l, Atxn2, Atxn2l, Atxn3, Atxn7, Atxn7l1, Atxn7l2, Atxn7l3, AU040320, AU041133, Auh, Aup1, Aurka, Aurkaip1, Aurkb, Auts2, Aven, Avp, Avpr1a, Avpr1b, AW554918, Axdnd1, Axin2,
Axl, AY074887, Azi2, Azin1, B2m, B3galnt1, B3galt1, B3galt4, B3galt5, B3gat1, B3gat2, B3glct, B3gnt5, B3gnt6, B3gnt7, B3gnt8, B4galnt1, B4galnt2, B4galnt3, B4galnt4, B4galt1, B4galt2, B4galt3, B4galt4, B4galt6,
B4galt7, B4gat1, B930094E09Rik, B9d1, Babam1, Babam2, Bacc1, Bace2, Bach2, Bad, Bag1, Bag2, Bag4, Bag5, Bahcc1, Bahd1, Baiap2, Baiap2l1, Baiap2l2, Baiap3, Bak1, Bambi, Banf1, Banp, Bap1,
Barhl1, Barhl2, Barx1, Barx2, Basp1, Batf, Batf2, Batf3, Bax, Baz1a, Baz1b, Baz2b, BB014433, Bbc3, Bbof1, Bbs1, Bbs10, Bbs5, Bbs7, Bbs9, Bbx, BC016579, BC025920, BC030500, BC034090,
BC048507, BC049762, BC106179, Bcam, Bcan, Bcap29, Bcar3, Bcas1, Bcas2, Bcat1, Bcat2, Bccip, Bcdin3d, Bche, Bckdha, Bckdk, Bcl11a, Bcl11b, Bcl2, Bcl2l1, Bcl2l11, Bcl2l12, Bcl2l13, Bcl3, Bcl6b,
Bcl7a, Bcl7b, Bcl7c, Bcl9, Bcl9l, Bclaf1, Bclaf3, Bco1, Bcor, Bcorl1, Bdh1, Bdkrb2, Bdnf, Bean1, Becn1, Begain, Bend3, Bend4, Bend5, Bend6, Bend7, Best1, Bfar, Bfsp1, Bglap3,
Bhlha9, Bhlhb9, Bhlhe22, Bhlhe23, Bhlhe40, Bhlhe41, Bhmt2, Bicc1, Bicd2, Bicdl1, Bicdl2, Bik, Bin1, Bin2, Bin3, Birc2, Birc3, Birc6, Blcap, Blm, Blmh, Bloc1s1, Bloc1s2, Bloc1s3, Bloc1s4,
Bloc1s5, Bloc1s6, Blvra, Blvrb, Bmal1, Bmal2, Bmf, Bmi1, Bmp1, Bmp2, Bmp2k, Bmp4, Bmp6, Bmp7, Bmp8b, Bmper, Bmpr1a, Bmpr1b, Bmpr2, Bms1, Bmyc, Bnc1, Bnc2, Bnip1, Bnip2,
Bnip3, Bnip3l, Bod1, Bod1l, Bok, Bola1, Bola2, Bola3, Boll, Bop1, Bora, Borcs8, Bphl, Bpnt1, Bptf, Braf, Brap, Brat1, Brca1, Brca2, Brcc3, Brd10, Brd3, Brd4, Brd9,
Brdt, Brf1, Brf2, Brinp1, Brinp2, Brinp3, Brip1, Brix1, Brk1, Brme1, Brms1, Brox, Brsk2, Bscl2, Bsg, Bsn, Bspry, Bst1, Bst2, Bsx, Btaf1, Btbd1, Btbd10, Btbd18, Btbd19,
Btbd2, Btbd6, Btbd7, Btbd8, Btbd9, Btc, Btf3, Btf3l4, Btg1, Btg3, Btnl1, Btrc, Bub1, Bud13, Bud23, Bud31, Bysl, C1d, C1qbp, C1ql1, C1ql2, C1ql3, C1ql4, C1qtnf2, C1qtnf3,
C1qtnf4, C2, C2cd2, C2cd3, C2cd4a, C2cd4c, C2cd4d, C2cd5, C730034F03Rik, C8g, Ca10, Ca11, Ca12, Ca13, Ca14, Ca15, Ca2, Ca3, Ca4, Ca7, Ca8, Ca9, Caap1, Cab39, Cab39l,
Cables1, Cables2, Cabp1, Cabp7, Cabyr, Cachd1, Cacna1a, Cacna1b, Cacna1c, Cacna1d, Cacna1e, Cacna1g, Cacna1h, Cacna1i, Cacna2d1, Cacna2d2, Cacna2d3, Cacna2d4, Cacnb1, Cacnb2, Cacnb3, Cacnb4, Cacng2, Cacng3, Cacng4,
Cacng5, Cacng6, Cacybp, Cad, Cadm1, Cadm2, Cadm3, Cadm4, Cadps, Cadps2, Cage1, Calb1, Calb2, Calca, Calcb, Calcoco1, Calcr, Cald1, Calm1, Calm2, Calm3, Caln1, Calr, Calr3, Calu,
Caly, Camk1, Camk1d, Camk2a, Camk2b, Camk2d, Camk2n1, Camk2n2, Camk4, Camkk1, Camkk2, Camkmt, Camkv, Caml, Camsap2, Camta1, Cant1, Canx, Cap1, Cap2, Capn1, Capn10, Capn12, Capn15, Capn2,
Capn8, Capns1, Caprin1, Caprin2, Capza1, Capza2, Capzb, Card10, Card19, Carf, Carhsp1, Carinh, Carm1, Carmil1, Carmil3, Carnmt1, Cars1, Cars2, Cartpt, Casc3, Casd1, Cask, Caskin1, Caskin2, Casp2,
Casp3, Casp6, Casp7, Casp8ap2, Casp9, Casr, Cast, Castor1, Castor2, Casz1, Cat, Catip, Catspere2, Catsperg1, Catsperz, Cav1, Cav2, Cavin1, Cavin3, Cbarp, Cbfa2t3, Cbfb, Cbl, Cblc, Cbln1,
Cbln2, Cbln3, Cbln4, Cbr3, Cbs, Cbx1, Cbx2, Cbx4, Cbx5, Cbx8, Cby1, Cby3, Cc2d1a, Cc2d1b, Ccar1, Ccar2, Ccbe1, Ccdc102a, Ccdc106, Ccdc107, Ccdc112, Ccdc116, Ccdc117, Ccdc122, Ccdc124,
Ccdc125, Ccdc126, Ccdc127, Ccdc13, Ccdc134, Ccdc136, Ccdc137, Ccdc138, Ccdc141, Ccdc146, Ccdc148, Ccdc149, Ccdc15, Ccdc150, Ccdc157, Ccdc158, Ccdc159, Ccdc163, Ccdc166, Ccdc167, Ccdc17, Ccdc170, Ccdc171, Ccdc174, Ccdc177,
Ccdc18, Ccdc181, Ccdc184, Ccdc191, Ccdc192, Ccdc22, Ccdc24, Ccdc25, Ccdc3, Ccdc30, Ccdc38, Ccdc40, Ccdc43, Ccdc50, Ccdc51, Ccdc57, Ccdc59, Ccdc6, Ccdc60, Ccdc61, Ccdc62, Ccdc63, Ccdc66, Ccdc68, Ccdc69,
Ccdc71, Ccdc71l, Ccdc73, Ccdc74a, Ccdc81, Ccdc82, Ccdc83, Ccdc85a, Ccdc88a, Ccdc88c, Ccdc9, Ccdc92, Ccdc92b, Ccdc93, Ccdc9b, Ccer1, Ccin, Cck, Cckbr, Ccl25, Ccm2l, Ccn1, Ccn2, Ccna1, Ccna2,
Ccnb1ip1, Ccnb3, Ccnc, Ccnd1, Ccnd2, Ccnd3, Ccne1, Ccne2, Ccnf, Ccnh, Ccni, Ccnj, Ccnjl, Ccnk, Ccnl1, Ccno, Ccnt1, Ccny, Ccnyl1, Ccp110, Ccpg1, Ccr10, Ccr6, Ccr9, Ccs,
Ccsap, Ccser1, Ccser2, Cct3, Cct4, Cct5, Cct8, Ccz1, Cd109, Cd14, Cd164, Cd164l2, Cd1d1, Cd200, Cd22, Cd248, Cd24a, Cd274, Cd276, Cd2ap, Cd2bp2, Cd300lg, Cd34, Cd40, Cd44,
Cd46, Cd55, Cd55b, Cd59a, Cd59b, Cd6, Cd63, Cd68, Cd70, Cd72, Cd82, Cd83, Cd96, Cd99l2, Cda, Cdadc1, Cdc123, Cdc14a, Cdc14b, Cdc16, Cdc20, Cdc20b, Cdc25a, Cdc26, Cdc27,
Cdc34, Cdc37, Cdc40, Cdc42, Cdc42bpa, Cdc42bpg, Cdc42ep1, Cdc42ep2, Cdc42ep3, Cdc42se2, Cdc50a, Cdc50b, Cdc5l, Cdc6, Cdc7, Cdc73, Cdca2, Cdca3, Cdca5, Cdca7, Cdca7l, Cdca8, Cdcp1, Cdh11, Cdh13,
Cdh15, Cdh18, Cdh2, Cdh22, Cdh23, Cdh24, Cdh3, Cdh4, Cdh5, Cdh6, Cdh7, Cdh8, Cdhr1, Cdhr4, Cdin1, Cdip1, Cdipt, Cdiptos, Cdk11b, Cdk12, Cdk13, Cdk14, Cdk17, Cdk18, Cdk2ap1,
Cdk4, Cdk5, Cdk5r1, Cdk5r2, Cdk5rap1, Cdk5rap2, Cdk5rap3, Cdk6, Cdk7, Cdk8, Cdk9, Cdkal1, Cdkl1, Cdkl2, Cdkl3, Cdkn1a, Cdkn1b, Cdkn1c, Cdkn2a, Cdkn2aip, Cdkn2c, Cdkn2d, Cdnf, Cdo1, Cdon,
Cdr2, Cds1, Cds2, Cdt1, Cdv3, Cdx1, Cdx2, Cdx4, Cdyl, Cdyl2, Ceacam19, Cebpa, Cebpb, Cebpd, Cebpg, Cebpz, Cebpzos, Celf1, Celf2, Celf3, Celf4, Celf5, Celf6, Celsr2, Celsr3,
Cemip, Cemip2, Cenatac, Cend1, Cenpa, Cenpb, Cenpe, Cenpf, Cenph, Cenpk, Cenpl, Cenpn, Cenpo, Cenpp, Cenps, Cenpt, Cenpu, Cenpv, Cenpw, Cenpx, Cep104, Cep112, Cep120, Cep126, Cep131,
Cep135, Cep152, Cep164, Cep170, Cep170b, Cep19, Cep20, Cep290, Cep295, Cep350, Cep41, Cep44, Cep55, Cep57, Cep57l1, Cep63, Cep68, Cep72, Cep76, Cep78, Cep83, Cep85, Cep95, Cep97, Cercam,
Cerk, Cerkl, Cers1, Cers5, Cers6, Cert1, Ces1a, Cetn2, Cetn3, Cfap100, Cfap119, Cfap126, Cfap184, Cfap20, Cfap206, Cfap20dc, Cfap210, Cfap221, Cfap251, Cfap263, Cfap298, Cfap299, Cfap410, Cfap44, Cfap46,
Cfap52, Cfap54, Cfap57, Cfap58, Cfap61, Cfap65, Cfap69, Cfap74, Cfap77, Cfap97, Cfdp1, Cfl2, Cflar, Cftr, Cgas, Cggbp1, Cgn, Cgnl1, Cgref1, Cgrrf1, Ch25h, Chac1, Chad, Chadl, Chaf1b,
Champ1, Chat, Chchd1, Chchd2, Chchd2l2, Chchd4, Chchd5, Chchd7, Chd1, Chd1l, Chd2, Chd3, Chd5, Chd6, Chd7, Chd8, Chd9, Chdh, Chek1, Chek2, Chfr, Chga, Chic2, Chid1, Chka,
Chkb, Chl1, Chmp1a, Chmp1b2, Chmp2a, Chmp2b, Chmp3, Chmp4b, Chmp4c, Chmp5, Chmp6, Chmp7, Chn1, Chn2, Chordc1, Chp1, Chpf, Chpf2, Chpt1, Chrd, Chrdl1, Chrdl2, Chrm1, Chrm2, Chrm3,
Chrna3, Chrna4, Chrna7, Chrna9, Chrnb1, Chrnb4, Chst1, Chst10, Chst11, Chst12, Chst13, Chst15, Chst2, Chst3, Chst5, Chst7, Chst8, Chst9, Chsy1, Chsy3, Chtf18, Chtf8, Chtop, Chuk, Ciao1,
Ciao2a, Ciao2b, Ciao3, Ciapin1, Ciart, Cib1, Cib2, Cibar1, Cibar2, Cic, Cidea, Cideb, Cilk1, Cilp2, Cimap1b, Cimap1c, Cimap2, Cimip2b, Cimip2c, Cimip3, Cimip5, Cinp, Cip2a, Cipc, Cirbp,
Cirsr, Cisd1, Cisd2, Cish, Cit, Cited1, Cited2, Cited4, Ciz1, CK137956, Ckap2l, Ckap5, Ckmt1, Clasp1, Clasrp, Clba1, Clcc1, Clcn2, Clcn3, Clcn4, Clcn7, Cldn1, Cldn10, Cldn11, Cldn12,
Cldn23, Cldn3, Cldn34c1, Cldn6, Cldnd1, Clec16a, Clec2d, Clec2l, Clec4g, Clgn, Clhc1, Clic4, Clic5, Clic6, Clint1, Clip1, Clip3, Clk2, Clk3, Clk4, Clmp, Clns1a, Clp1, Clpb, Clpp,
Clptm1l, Clspn, Clstn1, Clstn2, Cltc, Clu, Clvs2, Clxn, Clybl, Cmas, Cmc1, Cmc2, Cmc4, Cmip, Cmklr1, Cmpk1, Cmss1, Cmtm1, Cmtm4, Cmtm6, Cmtm7, Cmtm8, Cmtr1, Cmtr2, Cmya5,
CN725425, Cnbd2, Cnbp, Cnep1r1, Cnih1, Cnih2, Cnih3, Cnih4, Cnksr1, Cnksr2, Cnn1, Cnn2, Cnn3, Cnnm1, Cnnm2, Cnnm3, Cnnm4, Cnot1, Cnot10, Cnot11, Cnot2, Cnot3, Cnot4, Cnot6, Cnot6l,
Cnot7, Cnot8, Cnp, Cnppd1, Cnpy1, Cnpy3, Cnpy4, Cnr1, Cnst, Cntd1, Cntfr, Cntln, Cntn1, Cntn2, Cntn4, Cntn5, Cntnap1, Cntnap2, Cntnap3, Cntnap4, Cntnap5a, Cntnap5b, Cntnap5c, Cntrl, Coa3,
Coa4, Coa6, Coa8, Coasy, Cobl, Cobll1, Coch, Cog1, Cog2, Cog4, Cog5, Cog7, Cog8, Coil, Col11a1, Col12a1, Col13a1, Col14a1, Col15a1, Col16a1, Col18a1, Col19a1, Col1a1, Col1a2, Col22a1,
Col23a1, Col24a1, Col25a1, Col26a1, Col27a1, Col2a1, Col4a1, Col4a2, Col4a3, Col4a4, Col5a1, Col5a3, Col6a2, Col6a6, Col7a1, Col8a1, Col8a2, Col9a2, Col9a3, Colec12, Colgalt2, Commd1, Commd10, Commd1b, Commd2,
Commd3, Commd4, Commd7, Commd9, Comp, Comt, Comtd1, Cop1, Copa, Copb1, Copb2, Cope, Copg1, Copg2, Coprs, Cops2, Cops3, Cops5, Cops6, Cops7a, Cops7b, Cops8, Cops9, Copz1, Copz2,
Coq2, Coq3, Coq4, Coq8a, Coq8b, Coq9, Corin, Coro1a, Coro1c, Coro2a, Coro2b, Coro6, Coro7, Cotl1, Cox10, Cox11, Cox15, Cox16, Cox17, Cox18, Cox19, Cox20, Cox4i1, Cox4i2, Cox5a,
Cox5b, Cox5b-ps, Cox6b1, Cox6c, Cox7a2, Cox7a2l, Cox8a, Cox8c, Coxfa4l3, Cp, Cpa2, Cpap, Cpe, Cpeb1, Cpeb2, Cpeb3, Cpeb4, Cped1, Cplx1, Cplx2, Cplx3, Cpm, Cpn1, Cpne1, Cpne2,
Cpne3, Cpne4, Cpne5, Cpne7, Cpne8, Cpne9, Cpsf1, Cpsf2, Cpsf3, Cpsf4, Cpsf6, Cpsf7, Cpt1a, Cpt2, Cptp, Cpxm1, Cpxm2, Cpz, Cr2, Crabp1, Crabp2, Cracd, Cracdl, Cracr2a, Cracr2b,
Cradd, Cramp1, Crat, Crb2, Crbn, Crcp, Creb1, Creb3, Creb3l2, Crebl2, Crebzf, Creg1, Creld1, Creld2, Crem, Crhbp, Crhr1, Crhr2, Crim1, Cript, Crisp4, Crispld2, Crk, Crkl, Crlf1,
Crlf2, Crlf3, Crls1, Crmp1, Crnkl1, Crocc, Crot, Crtac1, Crtap, Crtc1, Crtc2, Crtc3, Cry2, Cryaa, Cryab, Cryba2, Crybg1, Crybg2, Crygn, Cryz, Cryzl1, Cryzl2, Cs, Csdc2, Csde1,
Cse1l, Csf1, Csf2ra, Csgalnact1, Csk, Csmd1, Csmd2, Csmd3, Csnk1d, Csnk1e, Csnk1g1, Csnk1g2, Csnk1g3, Csnk2a2, Cspg4, Cspg5, Cspp1, Csrnp2, Csrp1, Csrp2, Cstad, Cstb, Cstf1, Cstf2, Cstf2t,
Cstf3, Ctbp1, Ctbp2, Ctbs, Ctc1, Ctcf, Ctdp1, Ctdsp1, Ctdsp2, Ctdspl, Ctdspl2, Cth, Cthrc1, Ctnna2, Ctnna3, Ctnnb1, Ctnnbip1, Ctnnbl1, Ctnnd1, Ctnnd2, Ctps1, Ctps2, Ctr9, Ctsa, Ctsc,
Ctsd, Ctsh, Cttnbp2, Ctu1, Ctu2, Ctxn2, Ctxnd1, Cuedc1, Cuedc2, Cul1, Cul2, Cul4a, Cul5, Cul7, Cul9, Cuta, Cutal, Cutc, Cux1, Cux2, Cwc22, Cwc25, Cwc27, Cwf19l1, Cwh43,
Cx3cl1, Cxadr, Cxcl10, Cxcl12, Cxcl14, Cxcl15, Cxcl16, Cxcl2, Cxcl3, Cxcr4, Cxxc1, Cxxc4, Cxxc5, Cyb561, Cyb561d1, Cyb561d2, Cyb5b, Cyb5d1, Cyb5d2, Cyb5r1, Cyb5r2, Cyb5r4, Cyb5rl, Cyba, Cybc1,
Cybrd1, Cycs, Cyfip1, Cyfip2, Cygb, Cyhr1, Cyp11a1, Cyp1a1, Cyp1b1, Cyp21a1, Cyp24a1, Cyp26a1, Cyp26b1, Cyp26c1, Cyp27a1, Cyp2b10, Cyp2j13, Cyp2r1, Cyp2s1, Cyp2u1, Cyp39a1, Cyp46a1, Cyp4f16, Cyp4v3, Cyp4x1,
Cyp51, Cyren, Cyria, Cys1, Cystm1, Cyth2, Cyth3, D030025P21Rik, D130043K22Rik, D16Ertd472e, D1Pas1, D2hgdh, D3Ertd751e, D430019H16Rik, D430041D05Rik, D5Ertd579e, D630036H23Rik, D630045J12Rik, D7Ertd443e, D8Ertd738e, D930020B18Rik, Daam1, Daam2, Dab1, Dab2,
Dab2ip, Dach1, Dach2, Dact1, Dad1, Dagla, Daglb, Dalrd3, Dap, Dap3, Dapk1, Dapk2, Dapk3, Dapp1, Dars2, Dazap1, Dazl, Dbf4, Dbi, Dbil5, Dbn1, Dbndd1, Dbndd2, Dbp, Dbr1,
Dbt, Dbx1, Dcaf1, Dcaf10, Dcaf11, Dcaf13, Dcaf15, Dcaf17, Dcaf4, Dcaf5, Dcaf6, Dcaf7, Dcaf8, Dcakd, Dcdc2a, Dcdc2c, Dchs1, Dchs2, Dclk1, Dclk2, Dclk3, Dclre1a, Dcp1a, Dcp1b, Dcp2,
Dcph1, Dcps, Dcst1, Dctd, Dctn1, Dctn2, Dctn3, Dctn4, Dctn5, Dctn6, Dctpp1, Dcun1d1, Dcun1d2, Dcun1d3, Dcun1d4, Ddah1, Ddb1, Ddhd1, Ddhd2, Ddi2, Ddias, Ddit4, Ddit4l, Ddn, Ddo,
Ddost, Ddr1, Ddrgk1, Ddt, Ddx1, Ddx10, Ddx17, Ddx18, Ddx19a, Ddx19b, Ddx20, Ddx21, Ddx23, Ddx24, Ddx25, Ddx27, Ddx31, Ddx39a, Ddx39b, Ddx3x, Ddx4, Ddx41, Ddx43, Ddx46, Ddx47,
Ddx49, Ddx50, Ddx51, Ddx52, Ddx54, Ddx55, Ddx56, Ddx59, Ddx6, Deaf1, Decr1, Decr2, Dedd, Dedd2, Def8, Defb30, Defb43, Degs1, Degs2, Dek, Dennd10, Dennd11, Dennd1a, Dennd2a, Dennd2b,
Dennd2c, Dennd2d, Dennd3, Dennd4b, Dennd4c, Dennd5a, Dennd6a, Dennd6b, Denr, Depdc1b, Depdc7, Dera, Derpc, Des, Desi2, Det1, Deup1, Dexi, Dffa, Dffb, Dgat1, Dgat2, Dgcr2, Dgka, Dgkg,
Dgki, Dgkk, Dgkz, Dguok, Dhcr7, Dhdds, Dhdh, Dhh, Dhodh, Dhps, Dhrs1, Dhrs11, Dhrs13, Dhrs3, Dhrs4, Dhrs7, Dhtkd1, Dhx15, Dhx29, Dhx30, Dhx32, Dhx33, Dhx34, Dhx35, Dhx36,
Dhx37, Dhx38, Dhx40, Dhx8, Diablo, Diaph1, Diaph2, Diaph3, Dido1, Dimt1, Dio3, Dip2a, Dip2b, Dip2c, Dipk1a, Dipk1c, Dis3, Dis3l, Dis3l2, Disc1, Disp1, Disp2, Disp3, Dixdc1, Dkk2,
Dkk3, Dlc1, Dlec1, Dleu7, Dlg1, Dlg2, Dlg3, Dlg5, Dlgap1, Dlgap2, Dlgap3, Dlgap4, Dlk1, Dlk2, Dll1, Dll3, Dll4, Dlst, Dlx1, Dlx2, Dlx3, Dlx4, Dlx5, Dlx6, Dmac1,
Dmac2, Dmac2l, Dmap1, Dmbx1, Dmgdh, Dmpk, Dmrt1, Dmrt2, Dmrt3, Dmrta1, Dmrta2, Dmrtb1, Dmrtc2, Dmxl1, Dmxl2, Dna2, Dnaaf1, Dnaaf10, Dnaaf11, Dnaaf19, Dnaaf6, Dnah1, Dnah10, Dnah17, Dnah6,
Dnah7a, Dnah7c, Dnai1, Dnai2, Dnai4, Dnaja2, Dnaja3, Dnaja4, Dnajb11, Dnajb14, Dnajb2, Dnajb3, Dnajb4, Dnajb6, Dnajb9, Dnajc1, Dnajc11, Dnajc12, Dnajc13, Dnajc14, Dnajc15, Dnajc17, Dnajc18, Dnajc19, Dnajc2,
Dnajc22, Dnajc24, Dnajc25, Dnajc27, Dnajc28, Dnajc3, Dnajc30, Dnajc5, Dnajc6, Dnajc7, Dnajc8, Dnali1, Dnase2a, Dner, Dnhd1, Dnlz, Dnm1, Dnm2, Dnm3, Dnmt1, Dnmt3a, Dnmt3b, Dnpep, Dnph1, Dnttip1,
Dnttip2, Doc2a, Doc2b, Doc2g, Dock1, Dock10, Dock11, Dock3, Dock5, Dock7, Dock8, Dock9, Dohh, Dok2, Dok4, Dok5, Dok6, Dok7, Dolk, Dolpp1, Donson, Dop1a, Dot1l, Dpcd, Dpep3,
Dpf1, Dpf3, Dph1, Dph3, Dph5, Dph6, Dph7, Dpm1, Dpm3, Dpp10, Dpp4, Dpp6, Dpp8, Dpp9, Dppa3, Dpy19l1, Dpy19l2, Dpy19l3, Dpy19l4, Dpy30, Dpyd, Dpysl2, Dpysl3, Dpysl5, Dqx1,
Dram1, Drap1, Draxin, Drc1, Drc10, Drc11, Drc12, Drc3, Drc5, Drd1, Drd2, Drd4, Drd5, Drg1, Drg2, Drgx, Drosha, Drp2, Dsc3, Dscam, Dscaml1, Dscc1, Dsel, Dsg2, Dsn1,
Dsp, Dst, Dstyk, Dtd1, Dtd2, Dtl, Dtna, Dtnb, Dtwd1, Dtwd2, Dtx1, Dtx2, Dtx3l, Dtx4, Dtymk, Duox2, Duoxa1, Duoxa2, Dus1l, Dus2, Dus4l, Dusp1, Dusp10, Dusp12, Dusp14,
Dusp15, Dusp16, Dusp18, Dusp2, Dusp22, Dusp23, Dusp26, Dusp3, Dusp4, Dusp5, Dusp7, Dusp8, Dusp9, Dut, Dux, Duxf4, Dvl1, Dvl2, Dvl3, Dym, Dync1h1, Dync1i1, Dync1i2, Dync1li2, Dync2li1,
Dynll1, Dynlrb1, Dynlt1, Dyrk1b, Dyrk2, Dyrk3, Dysf, Dzank1, Dzip1l, Dzip3, E030030I06Rik, E130114P18Rik, E130116L18Rik, E2f2, E2f4, E2f5, E2f6, E2f7, E2f8, Eaf1, Eaf2, Eapp, Ears2, Ebag9, Ebf1,
Ebf2, Ebf3, Ebf4, Ebna1bp2, Ebpl, Ecd, Ece1, Ece2, Ecel1, Ech1, Echdc1, Echdc2, Echdc3, Echs1, Eci1, Eci2, Eci3, Ecm1, Ecpas, Ecrg4, Ecsit, Ect2, Ect2l, Eda, Edar,
Edaradd, Edc4, Eddm13, Edem1, Edem2, Edem3, Edf1, Edil3, Edn1, Edn3, Ednra, Ednrb, Edrf1, Eea1, Eed, Eef1a1, Eef1a2, Eef1akmt1, Eef1akmt2, Eef1akmt3, Eef1akmt4, Eef1d, Eef2k, Eef2kmt, Eefsec
